Organism: Mus musculus
Source: Gene Ontology annotations
Aspect: cellular component
Evidence codes: IBA biological aspect of ancestor; IDA direct assay; IEA electronic annotation; ISO sequence orthology; ISS sequence or structural similarity

Genes annotated directly (9):
- Abca3 (ATP-binding cassette, sub-family A member 3): located in, ISO; IEA
- Anxa7 (annexin A7): located in, ISO; IEA
- Ctsh (cathepsin H): located in, ISS; ISO; IEA
- Lamp1 (lysosomal-associated membrane protein 1): located in, ISO
- Napsa (napsin A aspartic peptidase): located in, IDA (part of epithelial cell of lung) PMID:14766755; IEA; ISO
- Rab14 (RAB14, member RAS oncogene family): located in, ISO
- Rab7 (RAB7, member RAS oncogene family): located in, ISO
- Sftpb (surfactant associated protein B): is active in, IBA | located in, ISO
- Sftpc (surfactant associated protein C): is active in, IBA | located in, ISO

Further genes annotated to more specific terms (2):
- Lamp3 (lysosomal-associated membrane protein 3)
- Tmem63b (transmembrane protein 63b)

GO term: alveolar lamellar body
A specialized secretory organelle found in type II pneumocytes and involved in the synthesis, secretion, and reutilization of pulmonary surfactant.
Identifier: GO:0097208
Parent terms: is a lamellar body
Child terms with annotated genes: alveolar lamellar body membrane (3)
